Organism: Homo sapiens
Source: Harmonizome
Gene-disease associations sourced from curated repositories, GWAS catalogues, animal models and the scientific literature

CD5L, CD69, DNMT1 (Peritoneal Necrotic Lesion)
MAGEF1 (Cervical Melanoma)
SLC26A4 (Adult Myxedema)
GALC, GLB1 (Late-Onset Globoid Cell Leukodystrophy)
TBX1 (Cervical Aortic Arch; The aortic arch extends into the soft tissues of the neck before turning down into to become the descending aorta. (Human Phenotype Ontology, HP_0011588))
SLC14A1 (Idiopathic Autoimmune Hemolytic Anemia)
TRIM36 (Incomplete Anencephaly, Hemicrania)
FGD1 (Autosomal Recessive Facio-Digito-Genital Syndrome)
DMD, GK, NR0B1 (Deficiency Of Glycerol Kinase)
BDNF, CSF2, IFNA1, IFNA13, LAMC2 (Reversible Cerebral Vasoconstriction Syndrome)
PDE4D, PRKAR1A (Acroscyphodysplasia)
CST3, ITM2B (Cerebral Amyloid Angiopathy, Genetic)
FOXC2, PDPN, PECAM1, TWIST1 (Hereditary Lymphedema; A lymphedema commonly located_in legs, caused_by congenital abnormalities in the lymphatic system. (Human Disease Ontology, DOID_0050580))
GPT (Poorly Controlled Diabetes Mellitus)
ITGB2 (Cutaneous Fistula)
CD274, MYC (Angiosarcoma Non-Metastatic)
EED, EZH2 (Cohen-Gibson Syndrome)
C19orf12, C1QTNF5, CERKL, PRPH2, ROM1 (Adult-Onset Night Blindness; Inability to see well at night or in poor light with onset in adulthood. (Human Phenotype Ontology, HP_0007830))
PLCB3, SEM1 (Extragonadal Germ Cell Tumor)
CCL25, CCR9 (Secondary Malignant Neoplasm Of Small Intestine)
CDKN2A (Ischemic Fasciitis)
LAT, LAT2, SLC3A2, SLC7A5 (Toxoplasmosis, Central Nervous System)
ADGRV1 (Midline Cervical Cleft)
AMACR, IRX5, PRCC, TFE3, VSTM2A (Mucinous Tubular And Spindle Cell Carcinoma)
DGCR6, PRODH (Proline Dehydrogenase Deficiency)
BMP4, CEBPD, PRL (Microprolactinoma)
VEGFA (Nasal Vestibulitis)
YBX1 (Rectal Tubular Adenoma)
CYP26C1 (Focal Facial Dermal Dysplasia 4)
FN1, IL1B, IL23A (Graft Versus Host Disease In Skin)

Collection: DisGeNET Gene-Disease Associations
